Temtamy preaxial brachydactyly syndrome
Homo sapiens, Orphanet rare diseases and associated genes

A rare, genetic, syndromic dysostosis characterized by bilateral, symmetrical, preaxial brachydactyly associated with hyperphalangy, motor developmental delay and intellectual disability, growth retardation, sensorineural hearing loss, dental abnormalities (incuding misalignment of teeth, talon cusps, microdontia), and facial dysmorphism that includes plagiocephaly, round face, hypertelorism, malar hypoplasia, malformed ears, microstomia and micro/retrognathia.

Identifier: ORPHA:363417
Parent terms: is a Congenital disorder of glycosylation-related bone disorder; is a Congenital disorder of glycosylation with deafness as a major feature; is a Dysostosis with brachydactyly with extraskeletal manifestations; is a Malformation syndrome with odontal and/or periodontal component; is a Disorder of O-xylosylglycan synthesis; is a Congenital disorder of glycosylation with neurological involvement; is a Rare syndromic intellectual disability without multiple congenital anomalies/dysmorphic syndrome

Associated genes (1):
- CHSY1 (chondroitin sulfate synthase 1): disease-causing germline mutation(s) (loss of function), PMID:21129728
